microRNA set: ADPRHL2
Species: Homo sapiens
Database: miEAA, miRTarBase mature

microRNAs (3):
- hsa-miR-10a-5p
- hsa-miR-1229-3p
- hsa-miR-130b-5p
